Structure: adult ostial cell
Species: Drosophila melanogaster
Database: Alliance of Genome Resources curated wild-type expression
Description: Ostial cell of the adult dorsal vessel. There are 20 of these cells per dorsal vessel, forming 5 pairs of ostia along the dorsal vessel. The 4 cells of the posterior-most pair of ostia are embryonic/larval ostial cells that persist in the adult stage; the other 16 cells differentiate during metamorphosis (Lehmacher et al., 2012; Rotstein and Paululat, 2016).
Identifier: FBbt:00058283
Parent terms: is a adult cardial cell; is a ostial cell; part of adult ostium

Genes expressed here (1):
- tup (tailup): (adult stage, in situ reporter) PMID:36546531
